microRNA set: MYOZ3
Species: Homo sapiens
Database: miEAA, miRTarBase mature

microRNAs (43):
hsa-miR-1255b-2-3p hsa-miR-125a-3p hsa-miR-1297 hsa-miR-1304-3p hsa-miR-197-3p hsa-miR-1976 hsa-miR-2355-5p hsa-miR-26a-5p hsa-miR-26b-5p hsa-miR-34c-3p hsa-miR-371a-5p hsa-miR-371b-5p hsa-miR-372-5p hsa-miR-373-5p hsa-miR-378a-5p hsa-miR-3934-5p hsa-miR-4284 hsa-miR-4465 hsa-miR-4722-3p hsa-miR-4772-3p hsa-miR-5000-5p hsa-miR-5001-3p hsa-miR-5193 hsa-miR-548aa hsa-miR-548ap-3p
hsa-miR-548as-3p hsa-miR-548at-3p hsa-miR-548ay-3p hsa-miR-548t-3p hsa-miR-616-5p hsa-miR-660-3p hsa-miR-6727-3p hsa-miR-6734-3p hsa-miR-6747-3p hsa-miR-6778-3p hsa-miR-6790-3p hsa-miR-6791-3p hsa-miR-6821-3p hsa-miR-6829-3p hsa-miR-6836-3p hsa-miR-6890-3p hsa-miR-764 hsa-miR-7975
